Organism: Mus musculus
Source: Alliance of Genome Resources curated wild-type expression (part 1 of 3)
Aspect: anatomical structure
Further genes annotated only to more specific terms: 5153

Genes expressed here (1553):
- Aco1: (TS22, RNA in situ) PMID:14681479
- Nampt: (TS22, RNA in situ) PMID:14681479
- Pvalb: (TS22, RNA in situ) PMID:14681479
- Arid1a: (TS22, RNA in situ) PMID:14681479
- Vip: (TS22, RNA in situ) PMID:14681479
- Ephb2: (TS22, RNA in situ) PMID:14681479
- Etfdh: (TS22, RNA in situ) PMID:14681479
- Mthfsl: (TS22, RNA in situ) PMID:14681479
- Hmbs: (TS22, RNA in situ) PMID:14681479
- Sfn: (TS22, RNA in situ) PMID:14681479
- Hmox2: (TS22, RNA in situ) PMID:14681479
- Dicer1: (TS22, RNA in situ) PMID:14681479
- Gcnt1 (glucosaminyl (N-acetyl) transferase 1, core 2): (TS22, RNA in situ) PMID:14681479
- Dld: (TS22, RNA in situ) PMID:14681479
- Runx3: (TS22, RNA in situ) PMID:14681479
- Cbx1: (TS22, RNA in situ) PMID:14681479
- Plxnb1: (TS22, RNA in situ) PMID:14681479
- P4ha3: (TS22, RNA in situ) PMID:14681479
- Tnrc6a: (TS22, RNA in situ) PMID:14681479
- Prim1: (TS22, RNA in situ) PMID:14681479
- Cox4i2: (TS22, RNA in situ) PMID:14681479
- Srpk1: (TS22, RNA in situ) PMID:14681479
- Slc39a4 (solute carrier family 39 (zinc transporter), member 4): (TS22, RNA in situ) PMID:14681479
- Actr10: (TS22, RNA in situ) PMID:14681479
- B3gnt7: (TS22, RNA in situ) PMID:14681479
- Pln: (TS22, RNA in situ) PMID:14681479
- Cdk11b: (TS22, RNA in situ) PMID:14681479
- Pigo: (TS22, RNA in situ) PMID:14681479
- Ndn: (TS22, RNA in situ) PMID:14681479
- Slit2: (TS22, RNA in situ) PMID:14681479
- Pole2: (TS22, RNA in situ) PMID:14681479
- Igf1: (TS22, RNA in situ) PMID:14681479
- Gch1: (TS22, RNA in situ) PMID:14681479
- Acss3: (TS22, RNA in situ) PMID:14681479
- Tgm2: (TS22, RNA in situ) PMID:14681479
- Grhl2: (TS22, RNA in situ) PMID:14681479
- Fah: (TS22, RNA in situ) PMID:14681479
- Rsph1: (TS22, RNA in situ) PMID:14681479
- Afmid: (TS22, RNA in situ) PMID:14681479
- Cox10: (TS22, RNA in situ) PMID:14681479
- Zfp423: (TS22, RNA in situ) PMID:14681479
- Parva (parvin, alpha): (TS22, RNA in situ) PMID:14681479
- Col4a1: (TS22, RNA in situ) PMID:14681479
- Slc19a1: (TS22, RNA in situ) PMID:14681479
- Gart (phosphoribosylglycinamide formyltransferase): (TS22, RNA in situ) PMID:14681479
- Foxd1: (TS22, RNA in situ) PMID:14681479
- Ndufa8: (TS22, RNA in situ) PMID:14681479
- 9130024F11Rik: (TS22, RNA in situ) PMID:14681479
- Ano1: (TS22, RNA in situ) PMID:14681479
- Atp6v1g1: (TS22, RNA in situ) PMID:14681479
- Tmeff1: (TS22, RNA in situ) PMID:14681479
- Cnih2 (cornichon family AMPA receptor auxiliary protein 2): (TS22, RNA in situ) PMID:14681479
- Sfrp2: (TS22, RNA in situ) PMID:14681479
- Cdkn1c: (TS22, RNA in situ) PMID:14681479
- Notch3: (TS22, RNA in situ) PMID:14681479
- Tenm3: (TS22, RNA in situ) PMID:14681479
- Plcb1: (TS22, RNA in situ) PMID:14681479
- Tle1: (TS22, RNA in situ) PMID:14681479
- Dgat2: (TS22, RNA in situ) PMID:14681479
- Haus6: (TS22, RNA in situ) PMID:14681479
- Stag1: (TS22, RNA in situ) PMID:14681479
- Cdca5 (cell division cycle associated 5): (TS22, RNA in situ) PMID:14681479
- Sec11a: (TS22, RNA in situ) PMID:14681479
- Fgfr2: (TS22, RNA in situ) PMID:14681479
- Fabp3: (TS22, RNA in situ) PMID:14681479
- Ppp2r1a (protein phosphatase 2, regulatory subunit A, alpha): (TS22, RNA in situ) PMID:14681479
- Jmjd7 (jumonji domain containing 7): (TS22, RNA in situ) PMID:14681479
- Satb1: (TS22, RNA in situ) PMID:14681479
- Hspb8: (TS22, RNA in situ) PMID:14681479
- Cda: (TS22, RNA in situ) PMID:14681479
- Chst5: (TS22, RNA in situ) PMID:14681479
- Pigs: (TS22, RNA in situ) PMID:14681479
- Aff4 (AF4/FMR2 family, member 4): (TS22, RNA in situ) PMID:14681479
- Dbt: (TS22, RNA in situ) PMID:14681479
- Slc15a2: (TS22, RNA in situ) PMID:14681479
- Fgf2: (TS22, RNA in situ) PMID:14681479
- Mybbp1a: (TS22, RNA in situ) PMID:14681479
- Pde5a (phosphodiesterase 5A, cGMP-specific): (TS22, RNA in situ) PMID:14681479
- Cert1: (TS22, RNA in situ) PMID:14681479
- Cox7a2l: (TS22, RNA in situ) PMID:14681479
- Sptlc3: (TS22, RNA in situ) PMID:14681479
- Dpysl4: (TS22, RNA in situ) PMID:14681479
- Slc25a3: (TS22, RNA in situ) PMID:14681479
- Cox6b1: (TS22, RNA in situ) PMID:14681479
- Islr: (TS23, RNA in situ) PMID:21267068
- Pimreg: (TS23, RNA in situ) PMID:21267068
- Gabrb2: (TS22, RNA in situ) PMID:14681479
- Fgf11: (TS22, RNA in situ) PMID:14681479
- Pip5k1a: (TS22, RNA in situ) PMID:14681479
- Sgo1: (TS22, RNA in situ) PMID:14681479
- Gabrb1: (TS22, RNA in situ) PMID:14681479
- Paxbp1: (TS22, RNA in situ) PMID:14681479
- Foxl1: (TS22, RNA in situ) PMID:14681479
- Ndufb7: (TS22, RNA in situ) PMID:14681479
- Cnot1: (TS22, RNA in situ) PMID:14681479
- Zfp503: (TS22, RNA in situ) PMID:14681479
- Csgalnact1: (TS22, RNA in situ) PMID:14681479
- Slc38a10: (TS22, RNA in situ) PMID:14681479
- Tle5: (TS22, RNA in situ) PMID:14681479
- Elovl5: (TS22, RNA in situ) PMID:14681479
- Npr1: (TS22, RNA in situ) PMID:14681479
- Agpat2: (TS22, RNA in situ) PMID:14681479
- Cbfa2t2: (TS22, RNA in situ) PMID:14681479
- Gyg1: (TS22, RNA in situ) PMID:14681479
- Patz1: (TS22, RNA in situ) PMID:14681479
- Ghitm: (TS22, RNA in situ) PMID:14681479
- Hyal2: (TS22, RNA in situ) PMID:14681479
- Smarca5: (TS22, RNA in situ) PMID:14681479
- Atp6v0e: (TS22, RNA in situ) PMID:14681479
- mt-Co3: (TS22, RNA in situ) PMID:14681479
- Alg10: (TS22, RNA in situ) PMID:14681479
- Chst11: (TS22, RNA in situ) PMID:14681479
- Calm2: (TS22, RNA in situ) PMID:14681479
- Gins1: (TS22, RNA in situ) PMID:14681479
- Mettl6: (TS22, RNA in situ) PMID:14681479
- Ppt1: (TS22, RNA in situ) PMID:14681479
- Calm3: (TS22, RNA in situ) PMID:14681479
- Aff1: (TS22, RNA in situ) PMID:14681479
- Rars1 (arginyl-tRNA synthetase 1): (TS22, RNA in situ) PMID:14681479
- Entpd6: (TS22, RNA in situ) PMID:14681479
- Yars2: (TS22, RNA in situ) PMID:14681479
- Dlk1: (TS22, RNA in situ) PMID:14681479
- Pdxk (pyridoxal (pyridoxine, vitamin B6) kinase): (TS22, RNA in situ) PMID:14681479
- Atp1b1: (TS22, RNA in situ) PMID:14681479; (TS23, RNA in situ) PMID:21267068
- Sphk2: (TS22, RNA in situ) PMID:14681479
- Chaf1b: (TS22, RNA in situ) PMID:14681479
- Tmpo: (TS22, RNA in situ) PMID:14681479
- Slc6a1 (solute carrier family 6 (neurotransmitter transporter, GABA), member 1): (TS22, RNA in situ) PMID:14681479
- Fmo2: (TS22, RNA in situ) PMID:14681479
- Idh3b: (TS22, RNA in situ) PMID:14681479
- Hmgcll1: (TS22, RNA in situ) PMID:14681479
- Abl1: (TS22, RNA in situ) PMID:14681479
- P4ha1: (TS22, RNA in situ) PMID:14681479
- Sephs2: (TS22, RNA in situ) PMID:14681479
- Mgll: (TS22, RNA in situ) PMID:14681479
- Dgkg: (TS22, RNA in situ) PMID:14681479
- Slc32a1: (TS22, RNA in situ) PMID:14681479
- Adk (adenosine kinase): (TS22, RNA in situ) PMID:14681479
- Coq7 (demethyl-Q 7): (TS22, RNA in situ) PMID:14681479
- Rnf11 (ring finger protein 11): (TS22, RNA in situ) PMID:14681479
- Dnajc16: (TS22, RNA in situ) PMID:14681479
- Mthfd2: (TS22, RNA in situ) PMID:14681479
- Nuf2: (TS22, RNA in situ) PMID:14681479
- Cnot6: (TS22, RNA in situ) PMID:14681479
- Col3a1: (TS23, RNA in situ) PMID:21267068
- Mid2 (midline 2): (TS22, RNA in situ) PMID:14681479
- Wnt9b: (TS22, RNA in situ) PMID:14681479
- Dlx1: (TS22, RNA in situ) PMID:14681479
- Syt1: (TS22, RNA in situ) PMID:14681479
- Ddost: (TS22, RNA in situ) PMID:14681479
- Fgfr1 (fibroblast growth factor receptor 1): (TS22, RNA in situ) PMID:14681479
- Hsd3b1: (TS22, RNA in situ) PMID:14681479
- Sema3a: (TS22, RNA in situ) PMID:14681479
- Plcg1: (TS22, RNA in situ) PMID:14681479
- Pcp4: (TS22, RNA in situ) PMID:14681479
- Aldh1a2: (TS22, RNA in situ) PMID:14681479; (TS16, RNA in situ) PMID:10862743
- Pdhb: (TS22, RNA in situ) PMID:14681479
- Cyp26b1: (TS22, RNA in situ) PMID:14681479
- Entpd1: (TS22, RNA in situ) PMID:14681479
- Cnih1: (TS22, RNA in situ) PMID:14681479
- Ccn1: (TS22, RNA in situ) PMID:14681479
- Cbr1 (carbonyl reductase 1): (TS22, RNA in situ) PMID:14681479
- Etfb: (TS22, RNA in situ) PMID:14681479
- Fgf10: (TS22, RNA in situ) PMID:14681479
- Soat1: (TS22, RNA in situ) PMID:14681479
- Setmar (SET domain without mariner transposase fusion): (TS22, RNA in situ) PMID:14681479
- Kif4: (TS22, RNA in situ) PMID:14681479
- Ip6k1: (TS22, RNA in situ) PMID:14681479
- Tenm2 (teneurin transmembrane protein 2): (TS22, RNA in situ) PMID:14681479
- Atp6v1b2: (TS22, RNA in situ) PMID:14681479
- Arg2: (TS22, RNA in situ) PMID:14681479
- Hsd17b10 (hydroxysteroid (17-beta) dehydrogenase 10): (TS22, RNA in situ) PMID:14681479
- Cdh1: (TS22, RNA in situ) PMID:14681479
- Yars1: (TS22, RNA in situ) PMID:14681479
- Acsl1: (TS22, RNA in situ) PMID:14681479
- Xpo1: (TS22, RNA in situ) PMID:14681479
- Atp6v1a: (TS22, RNA in situ) PMID:14681479
- Hsd11b1: (TS22, RNA in situ) PMID:14681479
- Fhl1: (TS22, RNA in situ) PMID:14681479
- Anp32a: (TS22, RNA in situ) PMID:14681479
- Pcyox1 (prenylcysteine oxidase 1): (TS22, RNA in situ) PMID:14681479
- Asns: (TS22, RNA in situ) PMID:14681479
- Cpt2: (TS22, RNA in situ) PMID:14681479
- Haghl: (TS22, RNA in situ) PMID:14681479
- Itpa: (TS22, RNA in situ) PMID:14681479
- Rad54b: (TS22, RNA in situ) PMID:14681479
- Kpna4: (TS22, RNA in situ) PMID:14681479
- Zeb2: (TS22, RNA in situ) PMID:14681479
- Prdx3: (TS22, RNA in situ) PMID:14681479
- Adcy2: (TS22, RNA in situ) PMID:14681479
- Mylip: (TS22, RNA in situ) PMID:14681479
- Slco4c1: (TS22, RNA in situ) PMID:14681479
- Adcy3: (TS22, RNA in situ) PMID:14681479
- Atf6b: (TS22, RNA in situ) PMID:14681479
- Elovl6: (TS22, RNA in situ) PMID:14681479
- Chdh: (TS22, RNA in situ) PMID:14681479
- B3gnt5: (TS22, RNA in situ) PMID:14681479
- Pafah1b1: (TS22, RNA in situ) PMID:14681479
- Acox1: (TS22, RNA in situ) PMID:14681479
- Zhx3: (TS22, RNA in situ) PMID:14681479
- Ndufb3: (TS22, RNA in situ) PMID:14681479
- Wnt9a: (TS22, RNA in situ) PMID:14681479
- Cd81: (TS22, RNA in situ) PMID:14681479
- Iars2: (TS22, RNA in situ) PMID:14681479
- Alg3: (TS22, RNA in situ) PMID:14681479
- Ddah2: (TS22, RNA in situ) PMID:14681479
- Tst: (TS22, RNA in situ) PMID:14681479
- Erg (ETS transcription factor): (TS22, RNA in situ) PMID:14681479
- Frzb: (TS22, RNA in situ) PMID:14681479
- Fech: (TS22, RNA in situ) PMID:14681479
- Dctd: (TS22, RNA in situ) PMID:14681479
- Esd: (TS22, RNA in situ) PMID:14681479
- Ndufs1: (TS22, RNA in situ) PMID:14681479
- Prdx6: (TS22, RNA in situ) PMID:14681479
- Hmox1: (TS22, RNA in situ) PMID:14681479
- Me1: (TS22, RNA in situ) PMID:14681479
- Adh7: (TS22, RNA in situ) PMID:14681479
- Nkx2-1: (TS22, RNA in situ) PMID:14681479
- Sox4: (TS22, RNA in situ) PMID:14681479
- Pde3b: (TS22, RNA in situ) PMID:14681479
- Suclg1: (TS22, RNA in situ) PMID:14681479
- Cerk: (TS22, RNA in situ) PMID:14681479
- Uncx (UNC homeobox): (TS22, RNA in situ) PMID:14681479
- Chst2: (TS22, RNA in situ) PMID:14681479
- Dlx6: (TS22, RNA in situ) PMID:14681479
- Impdh2: (TS22, RNA in situ) PMID:14681479
- Ngfr: (TS22, RNA in situ) PMID:14681479
- Spcs2: (TS22, RNA in situ) PMID:14681479
- Tmem54: (TS22, RNA in situ) PMID:14681479
- Trappc10: (TS22, RNA in situ) PMID:14681479
- Ube2g2: (TS22, RNA in situ) PMID:14681479
- Inpp5j: (TS22, RNA in situ) PMID:14681479
- Pgk1 (phosphoglycerate kinase 1): (TS22, RNA in situ) PMID:14681479
- Rfx7: (TS22, RNA in situ) PMID:14681479
- Sec11c: (TS22, RNA in situ) PMID:14681479
- Mansc1: (TS22, RNA in situ) PMID:14681479
- Rnf149: (TS22, RNA in situ) PMID:14681479
- Wif1: (TS22, RNA in situ) PMID:14681479
- Otp: (TS22, RNA in situ) PMID:14681479
- Ogt: (TS22, RNA in situ) PMID:14681479
- Maob: (TS22, RNA in situ) PMID:14681479; (TS19, RNA in situ) PMID:12900932
- Cpxm1: (TS22, RNA in situ) PMID:14681479
- Aldh2 (aldehyde dehydrogenase 2, mitochondrial): (TS22, RNA in situ) PMID:14681479
- Dll1: (TS22, RNA in situ) PMID:14681479
- Cyp39a1: (TS22, RNA in situ) PMID:14681479
- Polr2l: (TS22, RNA in situ) PMID:14681479
- Txnrd2: (TS22, RNA in situ) PMID:14681479
- St3gal4: (TS22, RNA in situ) PMID:14681479
- Hsd17b12: (TS22, RNA in situ) PMID:14681479
- Irx2: (TS22, RNA in situ) PMID:14681479
- Mars1: (TS22, RNA in situ) PMID:14681479
- Pgam1: (TS22, RNA in situ) PMID:14681479
- Ifit1: (TS22, RNA in situ) PMID:14681479
- Abcd1: (TS22, RNA in situ) PMID:14681479
- Cdk5r1: (TS22, RNA in situ) PMID:14681479
- Tie1: (TS20, RNA in situ) PMID:1384789
- Lcat: (TS22, RNA in situ) PMID:14681479
- Pitx3: (TS22, RNA in situ) PMID:14681479
- Elk1: (TS22, RNA in situ) PMID:14681479
- Zfp516: (TS22, RNA in situ) PMID:14681479
- Ivd: (TS22, RNA in situ) PMID:14681479
- Plk1 (polo like kinase 1): (TS22, RNA in situ) PMID:14681479
- Pfkl: (TS22, RNA in situ) PMID:14681479
- Slc25a21: (TS22, RNA in situ) PMID:14681479
- Six5: (TS22, RNA in situ) PMID:14681479
- Cyp4a12b (cytochrome P450, family 4, subfamily a, polypeptide 12B): (TS22, RNA in situ) PMID:14681479
- Gpr101: (TS22, RNA in situ) PMID:14681479
- Bcl2a1b: (TS22, RNA in situ) PMID:14681479
- Unc45a: (TS23, RNA in situ) PMID:21267068
- Dhodh: (TS22, RNA in situ) PMID:14681479
- Dusp7: (TS22, RNA in situ) PMID:14681479
- Cdca7: (TS22, RNA in situ) PMID:14681479
- Ass1: (TS22, RNA in situ) PMID:14681479
- Bnip3l: (TS22, RNA in situ) PMID:14681479
- Hyls1: (TS23, RNA in situ) PMID:15843405
- Ip6k2 (inositol hexaphosphate kinase 2): (TS22, RNA in situ) PMID:14681479
- Coasy: (TS22, RNA in situ) PMID:14681479
- Pgrmc1: (TS22, RNA in situ) PMID:14681479
- Gfap: (TS22, RNA in situ) PMID:14681479
- Sema7a: (TS22, RNA in situ) PMID:14681479
- Plcb4: (TS22, RNA in situ) PMID:14681479
- Ftcd: (TS22, RNA in situ) PMID:14681479
- Gtf3c2 (general transcription factor IIIC, polypeptide 2, beta): (TS22, RNA in situ) PMID:14681479
- Cad: (TS22, RNA in situ) PMID:14681479
- Cnn3 (calponin 3, acidic): (TS23, RNA in situ) PMID:21267068
- Atp6v0c: (TS22, RNA in situ) PMID:14681479
- Mthfr: (TS22, RNA in situ) PMID:14681479
- Cfap251: (TS24, RNA in situ) PMID:15226823
- Ca3: (TS22, RNA in situ) PMID:14681479
- AI606473: (TS22, RNA in situ) PMID:14681479
- Ak2: (TS22, RNA in situ) PMID:14681479
- Crat: (TS22, RNA in situ) PMID:14681479
- Gpx8: (TS22, RNA in situ) PMID:14681479; (TS23, RNA in situ) PMID:21267068
- Erh: (TS22, RNA in situ) PMID:14681479
- Mapk8ip2: (TS22, RNA in situ) PMID:14681479
- Tomm70a: (TS22, RNA in situ) PMID:14681479
- Kmt2e: (TS22, RNA in situ) PMID:14681479
- Tgfbr1: (TS22, RNA in situ) PMID:14681479
- Slc22a13: (TS22, RNA in situ) PMID:14681479
- Dclk2: (TS22, RNA in situ) PMID:14681479
- Fubp3: (TS22, RNA in situ) PMID:14681479
- Foxo3: (TS22, RNA in situ) PMID:14681479
- Polr3f: (TS22, RNA in situ) PMID:14681479
- Crtc2: (TS22, RNA in situ) PMID:14681479
- Dhcr24: (TS22, RNA in situ) PMID:14681479
- Bcl2a1a: (TS22, RNA in situ) PMID:14681479
- Ntan1: (TS22, RNA in situ) PMID:14681479
- Plcl2: (TS22, RNA in situ) PMID:14681479
- Pafah1b2: (TS22, RNA in situ) PMID:14681479
- Rpp25: (TS22, RNA in situ) PMID:14681479
- Nr1d2: (TS22, RNA in situ) PMID:14681479
- Foxi1: (TS22, RNA in situ) PMID:14681479
- Pde3a: (TS22, RNA in situ) PMID:14681479
- Hadh: (TS22, RNA in situ) PMID:14681479
- Enoph1: (TS22, RNA in situ) PMID:14681479
- Bcat2: (TS22, RNA in situ) PMID:14681479
- Col1a2: (TS23, RNA in situ) PMID:21267068
- Ndufs7: (TS22, RNA in situ) PMID:14681479
- Minpp1: (TS22, RNA in situ) PMID:14681479
- Mboat7: (TS22, RNA in situ) PMID:14681479
- Pik3r3: (TS22, RNA in situ) PMID:14681479
- Ddo: (TS22, RNA in situ) PMID:14681479
- Nacc1: (TS24, immunohistochemistry) PMID:23922682
- Atp5f1c: (TS22, RNA in situ) PMID:14681479
- Syncrip: (TS22, RNA in situ) PMID:14681479
- P3h4: (TS22, RNA in situ) PMID:14681479
- Wnk1: (TS22, RNA in situ) PMID:14681479
- Bace2: (TS22, RNA in situ) PMID:14681479
- Pdgfra: (TS22, RNA in situ) PMID:14681479
- Prkag2: (TS22, RNA in situ) PMID:14681479
- Sar1a: (TS23, RNA in situ) PMID:21267068
- Melk: (TS22, RNA in situ) PMID:14681479
- Kdm1b: (TS22, RNA in situ) PMID:14681479
- Wnt7b: (TS22, RNA in situ) PMID:14681479
- Pycr2: (TS22, RNA in situ) PMID:14681479
- Foxf1: (TS22, RNA in situ) PMID:14681479
- Bmp4: (TS22, RNA in situ) PMID:14681479
- Cyb5r1: (TS22, RNA in situ) PMID:14681479
- Cyp2b19: (TS22, RNA in situ) PMID:14681479
- Gabpa: (TS22, RNA in situ) PMID:14681479
- Polr3d: (TS22, RNA in situ) PMID:14681479
- Tbk1 (TANK-binding kinase 1): (TS22, RNA in situ) PMID:14681479
- Pdk3: (TS22, RNA in situ) PMID:14681479
- Ddx3x: (TS22, RNA in situ) PMID:14681479
- Atp6v1d: (TS22, RNA in situ) PMID:14681479
- Atic: (TS22, RNA in situ) PMID:14681479
- Adh1: (TS22, RNA in situ) PMID:14681479
- Otx1: (TS22, RNA in situ) PMID:14681479
- Rasip1: (TS23, RNA in situ) PMID:21267068
- Uqcr11 (ubiquinol-cytochrome c reductase, complex III subunit XI): (TS22, RNA in situ) PMID:14681479
- Agk: (TS22, RNA in situ) PMID:14681479
- Pde4dip: (TS22, RNA in situ) PMID:14681479
- St6galnac5: (TS22, RNA in situ) PMID:14681479
- Foxf2: (TS22, RNA in situ) PMID:14681479
- Cntn1: (TS22, RNA in situ) PMID:14681479
- Esr1: (TS22, RNA in situ) PMID:14681479
- D16Ertd472e: (TS22, RNA in situ) PMID:14681479
- Nars1: (TS22, RNA in situ) PMID:14681479
- Ifngr2 (interferon gamma receptor 2): (TS22, RNA in situ) PMID:14681479
- Aldh1a1: (TS22, RNA in situ) PMID:14681479
- Ndufv2: (TS22, RNA in situ) PMID:14681479
- Il11ra2: (TS23, RNA in situ) PMID:21267068
- Ncam2 (neural cell adhesion molecule 2): (TS22, RNA in situ) PMID:14681479
- Ywhag: (TS22, RNA in situ) PMID:14681479
- Ppat: (TS22, RNA in situ) PMID:14681479
- Hoxa9: (TS22, RNA in situ) PMID:14681479
- Cryzl1: (TS22, RNA in situ) PMID:14681479
- Smad5: (TS22, RNA in situ) PMID:14681479; (TS15, RNA in situ) PMID:9076683; 1 more
- Sgms1: (TS22, RNA in situ) PMID:14681479
- Syt4: (TS22, RNA in situ) PMID:14681479
- Tle2: (TS22, RNA in situ) PMID:14681479
- Polr3k: (TS22, RNA in situ) PMID:14681479
- Anxa5: (TS23, RNA in situ) PMID:21267068
- Nme1: (TS22, RNA in situ) PMID:14681479
- Atxn7: (TS23, RNA in situ) PMID:21267068
- Gpt: (TS22, RNA in situ) PMID:14681479
- Adamts5: (TS22, RNA in situ) PMID:14681479
- Atp5f1b: (TS22, RNA in situ) PMID:14681479
- Spcs1: (TS22, RNA in situ) PMID:14681479
- Nsf: (TS22, RNA in situ) PMID:14681479
- Arid1b: (TS22, RNA in situ) PMID:14681479
- Gne: (TS22, RNA in situ) PMID:14681479
- Phactr2: (TS23, RNA in situ) PMID:21267068
- Ndufab1: (TS22, RNA in situ) PMID:14681479
- Podxl: (TS22, RNA in situ) PMID:14681479
- Nme3: (TS22, RNA in situ) PMID:14681479
- Galnt17: (TS22, RNA in situ) PMID:14681479
- Slc26a9: (TS22, RNA in situ) PMID:14681479
- Son: (TS22, RNA in situ) PMID:14681479
- Gucy1a1: (TS22, RNA in situ) PMID:14681479
- Cxcl12: (TS22, RNA in situ) PMID:14681479
- Ces2g: (TS22, RNA in situ) PMID:14681479
- Fgf12: (TS22, RNA in situ) PMID:14681479
- Dad1: (TS22, RNA in situ) PMID:14681479
- Ocln: (TS22, RNA in situ) PMID:14681479
- Wt1: (TS22, RNA in situ) PMID:14681479
- Atrx: (TS22, RNA in situ) PMID:14681479
- Chodl: (TS22, RNA in situ) PMID:14681479
- Lsamp: (TS22, RNA in situ) PMID:14681479
- Tmem131l: (TS22, RNA in situ) PMID:14681479
- Kifc5b: (TS22, RNA in situ) PMID:14681479
- Polr1b: (TS22, RNA in situ) PMID:14681479
- Snx30: (TS22, RNA in situ) PMID:14681479
- Macroh2a1: (TS22, RNA in situ) PMID:14681479
- Fuca1: (TS22, RNA in situ) PMID:14681479
- Uox: (TS22, RNA in situ) PMID:14681479
- Cox5b-ps: (TS22, RNA in situ) PMID:14681479
- Fgf14 (fibroblast growth factor 14): (TS22, RNA in situ) PMID:14681479
- Sema5a: (TS22, RNA in situ) PMID:14681479
- Irx1: (TS22, RNA in situ) PMID:14681479
- Dgka: (TS22, RNA in situ) PMID:14681479
- Cyp7b1: (TS22, RNA in situ) PMID:14681479
- Os9: (TS22, RNA in situ) PMID:14681479
- Pigv: (TS22, RNA in situ) PMID:14681479
- Mcm5: (TS22, RNA in situ) PMID:14681479
- Etv6: (TS22, RNA in situ) PMID:14681479
- Nt5c3: (TS22, RNA in situ) PMID:14681479
- Wnt10a: (TS22, RNA in situ) PMID:14681479
- Brwd1: (TS22, RNA in situ) PMID:14681479
- Plpp3: (TS22, RNA in situ) PMID:14681479
- Sv2b: (TS22, RNA in situ) PMID:14681479
- Ahcy (S-adenosylhomocysteine hydrolase): (TS22, RNA in situ) PMID:14681479
- Ndufs4: (TS22, RNA in situ) PMID:14681479
- Prdx2: (TS22, RNA in situ) PMID:14681479
- Ptbp2: (TS22, RNA in situ) PMID:14681479
- Dars1: (TS22, RNA in situ) PMID:14681479
- Impa2 (inositol monophosphatase 2): (TS22, RNA in situ) PMID:14681479
- Ncf1: (TS22, RNA in situ) PMID:14681479
- Abcb10: (TS21, RNA in situ) PMID:10835348
- Rnf128: (TS22, RNA in situ) PMID:14681479
- Map3k7cl: (TS22, RNA in situ) PMID:14681479
- Mapk3: (TS22, RNA in situ) PMID:14681479
- Acaa2 (acetyl-CoA acyltransferase 2): (TS22, RNA in situ) PMID:14681479
- St6galnac4 (ST6 (alpha-N-acetyl-neuraminyl-2,3-beta-galactosyl-1,3)-N-acetylgalactosaminide alpha-2,6-sialyltransferase 4): (TS22, RNA in situ) PMID:14681479
- Dab1 (disabled 1): (TS22, RNA in situ) PMID:14681479
- Impa1: (TS22, RNA in situ) PMID:14681479
- L3mbtl1: (TS22, RNA in situ) PMID:14681479
- Elf2 (E74-like factor 2): (TS22, RNA in situ) PMID:14681479
- Naa50: (TS22, RNA in situ) PMID:14681479
- Fgf9: (TS22, RNA in situ) PMID:14681479
- Oat: (TS22, RNA in situ) PMID:14681479
- Zbtb20: (TS22, RNA in situ) PMID:14681479
- Abcb8: (TS22, RNA in situ) PMID:14681479
- Nxn (nucleoredoxin): (TS23, RNA in situ) PMID:21267068
- Wars2: (TS22, RNA in situ) PMID:14681479
- Agpat3 (1-acylglycerol-3-phosphate O-acyltransferase 3): (TS22, RNA in situ) PMID:14681479
- Ahcyl2: (TS22, RNA in situ) PMID:14681479
- Plxnc1: (TS22, RNA in situ) PMID:14681479
- Acly: (TS22, RNA in situ) PMID:14681479
- Fzd8: (TS22, RNA in situ) PMID:14681479
- Gars1: (TS22, RNA in situ) PMID:14681479
- Tusc3: (TS22, RNA in situ) PMID:14681479
- Dpf2: (TS22, RNA in situ) PMID:14681479
- Hes6: (TS22, RNA in situ) PMID:14681479
- Ldb3: (TS22, RNA in situ) PMID:14681479
- Man1a2: (TS22, RNA in situ) PMID:14681479
- Glb1: (TS22, RNA in situ) PMID:14681479
- Scg2 (secretogranin II): (TS22, RNA in situ) PMID:14681479
- Cox7b: (TS22, RNA in situ) PMID:14681479
- Acp1: (TS22, RNA in situ) PMID:14681479
- Gstz1: (TS22, RNA in situ) PMID:14681479
- Plod2: (TS22, RNA in situ) PMID:14681479
- Aurkb (aurora kinase B): (TS22, RNA in situ) PMID:14681479
- Ndst1: (TS22, RNA in situ) PMID:14681479
- Cdh13: (TS22, RNA in situ) PMID:14681479
- Entpd4: (TS22, RNA in situ) PMID:14681479
- Nt5m: (TS22, RNA in situ) PMID:14681479
- Amacr: (TS22, RNA in situ) PMID:14681479
- Agps: (TS22, RNA in situ) PMID:14681479
- Inpp5e: (TS22, RNA in situ) PMID:14681479
- Atp5mc3: (TS22, RNA in situ) PMID:14681479
- Alox15: (TS22, RNA in situ) PMID:14681479
- Tmem50b: (TS22, RNA in situ) PMID:14681479
- Aldh4a1: (TS22, RNA in situ) PMID:14681479
- Rhox5 (reproductive homeobox 5): (TS22, RNA in situ) PMID:14681479
- Dgkz: (TS22, RNA in situ) PMID:14681479
- B4galt3: (TS22, RNA in situ) PMID:14681479
- Bhlhe22: (TS22, RNA in situ) PMID:14681479
- Hprt1: (TS22, RNA in situ) PMID:14681479
- Gfpt1: (TS22, RNA in situ) PMID:14681479
- Chsy1 (chondroitin sulfate synthase 1): (TS22, RNA in situ) PMID:14681479
- Acss1: (TS22, RNA in situ) PMID:14681479
- Ndrg2: (TS22, RNA in situ) PMID:14681479
- Lpl: (TS22, RNA in situ) PMID:14681479
- Gnpnat1: (TS22, RNA in situ) PMID:14681479
- Nme7: (TS22, RNA in situ) PMID:14681479
- Zfp24: (TS24, RNA in situ) PMID:18096443; (TS19, RNA in situ) PMID:18096443; 5 more
- Srgap3 (SLIT-ROBO Rho GTPase activating protein 3): (TS22, RNA in situ) PMID:14681479
- Ptges2: (TS22, RNA in situ) PMID:14681479
- Smpx: (TS22, RNA in situ) PMID:14681479
- Arhgap11a: (TS24, RNA in situ) PMID:15226823; (TS22, RNA in situ) PMID:14681479
- Atp5pd: (TS22, RNA in situ) PMID:14681479
- Il10rb: (TS22, RNA in situ) PMID:14681479
- Lpgat1: (TS22, RNA in situ) PMID:14681479
- Epha8: (TS22, RNA in situ) PMID:14681479
- Msra: (TS22, RNA in situ) PMID:14681479
- Dusp16: (TS22, RNA in situ) PMID:14681479
- Dhfr: (TS22, RNA in situ) PMID:14681479
- Galk2: (TS22, RNA in situ) PMID:14681479
- B3gnt3: (TS22, RNA in situ) PMID:14681479
- Elf4: (TS22, RNA in situ) PMID:14681479
- Cox7c: (TS22, RNA in situ) PMID:14681479
- Lrig1: (TS22, RNA in situ) PMID:14681479
- Cdk14 (cyclin dependent kinase 14): (TS22, RNA in situ) PMID:14681479
- Ugdh: (TS22, RNA in situ) PMID:14681479
- Thrsp: (TS22, RNA in situ) PMID:14681479
- Cd38: (TS22, RNA in situ) PMID:14681479
- Mecom: (TS22, RNA in situ) PMID:14681479
- Fstl1: (TS23, RNA in situ) PMID:21267068
- Ippk: (TS22, RNA in situ) PMID:14681479
- Kars1: (TS22, RNA in situ) PMID:14681479
- Ces1e: (TS22, RNA in situ) PMID:14681479
- Traf4 (TNF receptor associated factor 4): (TS22, RNA in situ) PMID:14681479
- Pbk: (TS22, RNA in situ) PMID:14681479
- Ptpru: (TS22, RNA in situ) PMID:14681479
- Gas5: (TS22, RNA in situ) PMID:14681479
- Adarb2 (adenosine deaminase, RNA-specific, B2): (TS22, RNA in situ) PMID:14681479

Structure: respiratory system
Identifier: EMAPA:16727
Parent terms: is a organ system; part of visceral organ system
Child terms with annotated genes: lung (6311); respiratory tract (2251); arytenoid swelling pre-cartilage condensation (3); larynx (819); bronchus (794); respiratory system epithelium (812); paranasal sinus (7); respiratory system muscle (33); respiratory system mesenchyme (486); respiratory system connective tissue (182); respiratory system vascular element (206); respiratory system mucosa (3)
